Organism: Mus musculus
Source: Mouse Genome Informatics, Mammalian Phenotype annotations of single-gene genotypes

Genes whose perturbation gives this phenotype (11):
- Vwf (Von Willebrand factor): Vwf<tm1.1Geno>/Vwf<+> PMID:27212476; Vwf<tm1.1Geno>/Vwf<tm1.1Geno> PMID:27212476
- Pik3cd (phosphatidylinositol-4,5-bisphosphate 3-kinase catalytic subunit delta): Pik3cd<tm1.1Bvan>/Pik3cd<tm1.1Bvan> PMID:16011964; Pik3cd<tm1Tnr>/Pik3cd<tm1Tnr> PMID:16011964
- Vtn (vitronectin): Vtn<tm1Dgi>/Vtn<tm1Dgi> PMID:15733060
- Lat (linker for activation of T cells): Lat<tm1Bpay>/Lat<tm1Bpay> PMID:12871507
- Anxa7 (annexin A7): Anxa7<tm1Ngl>/Anxa7<tm1Ngl> PMID:12925238
- Tbxa2r (thromboxane A2 receptor): Tbxa2r<tm1Cof>/Tbxa2r<tm1Cof> PMID:9835625
- Nos2 (nitric oxide synthase 2, inducible): Nos2<tm1Mrl>/Nos2<tm1Mrl> PMID:10788454
- Itga2b (integrin alpha 2b): Itga2b<tm1Tlr>/Itga2b<+> PMID:10942384
- Itga2 (integrin alpha 2): Itga2<tm1.1Eck>/Itga2<tm1.1Eck> PMID:11788609
- Serpind1 (serine (or cysteine) peptidase inhibitor, clade D, member 1): Serpind1<tm1Moto>/Serpind1<+> PMID:17549254
- Gucy1a1 (guanylate cyclase 1, soluble, alpha 1): Gucy1a1<tm1.1Dko>/Gucy1a1<tm1.1Dko> PMID:16614755

Further genes annotated to more specific terms (69):
- Abcg5 (ATP binding cassette subfamily G member 5)
- Adora2a (adenosine A2a receptor)
- Agbl4 (ATP/GTP binding protein-like 4)
- Alox12 (arachidonate 12-lipoxygenase)
- Ap3b1 (adaptor-related protein complex 3, beta 1 subunit)
- Ap3d1 (adaptor-related protein complex 3, delta 1 subunit)
- Bloc1s4 (biogenesis of lysosomal organelles complex-1, subunit 4, cappuccino)
- Bloc1s5 (biogenesis of lysosomal organelles complex-1, subunit 5, muted)
- Bloc1s6 (biogenesis of lysosomal organelles complex-1, subunit 6, pallidin)
- Capn1 (calpain 1)
- Cd40 (CD40 antigen)
- Cd40lg (CD40 ligand)
- Clec1b (C-type lectin domain family 1, member b)
- Clic1 (chloride intracellular channel 1)
- Dtnbp1 (dystrobrevin binding protein 1)
- Emilin1 (elastin microfibril interfacer 1)
- Emilin2 (elastin microfibril interfacer 2)
- Entpd1 (ectonucleoside triphosphate diphosphohydrolase 1)
- F11 (coagulation factor XI)
- Fads2 (fatty acid desaturase 2)
- Fcer1g (Fc receptor, IgE, high affinity I, gamma polypeptide)
- Fermt3 (fermitin family member 3)
- Fga (fibrinogen alpha chain)
- Fgg (fibrinogen gamma chain)
- Gas6 (growth arrest specific 6)
- Gdf15 (growth differentiation factor 15)
- Gnaq (guanine nucleotide binding protein, alpha q polypeptide)
- Gnaz (guanine nucleotide binding protein, alpha z subunit)
- Gp6 (glycoprotein 6 platelet)
- Gpx3 (glutathione peroxidase 3)
- Hps3 (HPS3, biogenesis of lysosomal organelles complex 2 subunit 1)
- Inpp5d (inositol polyphosphate-5-phosphatase D)
- Lcp2 (lymphocyte cytosolic protein 2)
- Mertk (MER proto-oncogene tyrosine kinase)
- Mink1 (misshapen-like kinase 1 (zebrafish))
- Mpig6b (megakaryocyte and platelet inhibitory receptor G6b)
- Nbeal2 (neurobeachin-like 2)
- P2ry1 (purinergic receptor P2Y, G-protein coupled 1)
- P2ry12 (purinergic receptor P2Y, G-protein coupled 12)
- Pdlim1 (PDZ and LIM domain 1 (elfin))
- Pear1
- Pik3c2a (phosphatidylinositol-4-phosphate 3-kinase catalytic subunit type 2 alpha)
- Pik3cb (phosphatidylinositol-4,5-bisphosphate 3-kinase catalytic subunit beta)
- Pik3cg (phosphatidylinositol-4,5-bisphosphate 3-kinase catalytic subunit gamma)
- Plcg2 (phospholipase C, gamma 2)
- Pld1 (phospholipase D1)
- Plek (pleckstrin)
- Prkcq (protein kinase C, theta)
- Ptgs1 (prostaglandin-endoperoxide synthase 1)
- Ptgs2 (prostaglandin-endoperoxide synthase 2)
- Ptpn9 (protein tyrosine phosphatase, non-receptor type 9)
- Rab27a (RAB27A, member RAS oncogene family)
- Rab27b (RAB27B, member RAS oncogene family)
- Ranbp10 (RAN binding protein 10)
- Rap1b (RAS related protein 1b)
- Rasgrp2 (RAS, guanyl releasing protein 2)
- Rgs18 (regulator of G-protein signaling 18)
- Scube1 (signal peptide, CUB domain, EGF-like 1)
- Septin5 (septin 5)
- Stim1 (stromal interaction molecule 1)
- Stx8 (syntaxin 8)
- Svil (supervillin)
- Tbxas1 (thromboxane A synthase 1, platelet)
- Tec (tec protein tyrosine kinase)
- Tmem163 (transmembrane protein 163)
- Treml1 (triggering receptor expressed on myeloid cells-like 1)
- Unc13d (unc-13 homolog D)
- Vasp (vasodilator-stimulated phosphoprotein)
- Vps33a (VPS33A CORVET/HOPS core subunit)

Phenotype: abnormal platelet aggregation
any functional anomaly in the adhesion of one platelet to one or more other platelets via adhesion molecules
Identifier: MP:0009548
Synonyms: abnormal blood platelet aggregation; abnormal thrombocyte aggregation
Parent terms: is a abnormal platelet activation
Child terms with annotated genes: decreased platelet aggregation (62); increased platelet aggregation (11)
